# Mouse Motor Cortex-cluster-Kcnip1+ Layer 6B Glutamatergic Neuron

Organism: Mus musculus
Source: Enrichr library Azimuth 2023
Set type: marker genes of a cell type
Resource: https://azimuth.hubmapconsortium.org/

Genes (9):
Kcnip1 Rxfp2 Hcrtr2 Gm42557 Cdh18 9530026P05Rik Kcnab1 GM28928 Hs3st4
